Organism: Homo sapiens
Source: Enrichr library Rummagene transcription factors
Set type: gene sets mined from supplementary tables of open-access papers
Resource: https://rummagene.com/

Genes (28):
PTEN, ANK2, NCKAP1, TRIP12, KATNAL2, CUL3, TCF7L2, TNRC6B, ARID1B, KMT5B, DSCAM, POGZ, KDM5B, TBR1, GRIN2B, WAC, SHANK2, NRXN1, DYRK1A, SCN2A, ADNP, ASH1L, CHD8, SHANK3, KMT2C,
SYNGAP1, CHD2, SETD5

Gene set: PMC6750256-NIHMS1534152-supplement-7.xlsx-Gene list-ASD2 De Novo Variant GATA4
Study: PMC6750256
